# tendon formation (GO:0035992)

Organism: Mus musculus
Source: miEAA, GO Annotations indirect mature

microRNAs (9):
- mmu-miR-669f-3p
- mmu-miR-362-3p
- mmu-miR-124-3p
- mmu-miR-9-5p
- mmu-miR-466i-3p
- mmu-miR-466f-3p
- mmu-miR-329-3p
- mmu-miR-1950
- mmu-miR-467f
